# Endoglin/CD105

Organism: Homo sapiens
Source: Enrichr library Pfam InterPro Domains
Set type: genes whose proteins contain a domain or belong to a family
Resource: ftp://ftp.ebi.ac.uk/pub/databases/interpro/

Genes (15):
TECTB, CUZD1, ZPLD1, UMODL1, ZP2, OIT3, ZP4, ZP3, DMBT1, GP2, UMOD, LOC729800, ENG, IPR001507, ZP1
